Myopathy tubular aggregate
Homo sapiens, Enrichr library Rare Diseases AutoRIF ARCHS4 Predictions

Set type: genes associated with a disease
Resource: https://amp.pharm.mssm.edu/geneshot/

Genes (200):
GAMT, ACTA1, RTN2, DCAF6, ACTN2, PROB1, GYS1, CACNA1S, KCNJ12, SMTNL2, FBXO40, ANKRD2, NOP9, KLHL31, OGDH, PERM1, HSPB8, VGLL2, XIRP2, C10orf71, LDHD, NT5C1A, RPL3L, MYH2, CKM,
BIN1, SVIL, TNNT3, LRRC39, TMOD4, SLC25A4, CLUH, PCNT, PPP1R3A, ASB15, MYOM2, CMYA5, MYO18B, SGCG, KLHL38, FHL3, JPH1, NEB, XIRP1, YIPF7, HRC, CLIC5, SCN4A, SYNPO2L, PPP1R3C,
LRRC2, RP11-451G4.2, TRDN, STAC3, HSPB2-C11orf52, STYXL2, CACNG1, CASQ1, KBTBD12, FHL1, SLN, CALML6, PGAM2, SEMA6C, AC013461.1, BTBD1, MYOZ1, SYPL2, ASB5, TRIM63, PPDPFL, UNC45B, TACC2, DES, ASB2,
USP13, GPD1L, SYNM, PYGM, TMEM38A, RBM24, TCAP, PFKFB1, EIF4G1, CKMT2, TXLNB, MSS51, SGCA, PDLIM3, CARM1, SMCO1, CAND2, SYNPO, SRPK3, TNNI2, SHISA4, MYOM1, CORO6, HJV, TNNC1,
MYO18A, ABRA, ALPK3, SMPX, PGM1, FITM1, CAVIN4, CH17-472G23.4, KLHL41, TMEM52, UCP3, DHRS7C, SMTNL1, TNNI1, NFE2L1, AGL, HUWE1, PABPC4, RPL7P3, ACTN3, LDB3, MACROD1, PTP4A3, LRRC20, RAD23A,
FBP2, ATP2A1, ESRRA, MYPN, DUSP29, TRIM54, CLTCL1, MYOZ3, SPEG, MYADML2, CSRP3, MYBPC1, MYLK2, ADPRHL1, HSPB6, PACSIN3, PFKM, NRAP, APOBEC2, DUSP13B, RYR1, GOT2, VWA8, PLPP7, FYCO1,
COX6A2, MYOM3, SH3BGR, CA3, COQ8A, RP11-766F14.2, ANKRD23, ADSS1, TNNC2, ATP2A2, KLHL40, MYOT, TNNT1, MYF6, POPDC3, GCN1, KIF1C, MYL1, ART1, ASB10, PRKAG3, FXYD1, SMYD1, CLCN1, MYL3,
MFN2, STBD1, MB, TCEA3, LRRC14B, TPM2, PDE4DIP, JPH2, OBSCN, SRL, ENO3, TTN, HHATL, MYH1, ART3, MYH7, PEBP4, PHKA1, CYB5R1, AMPD1, SNTA1, LMOD2, MYL11, MYBPC2, YBX3
